forced expiratory volume
Homo sapiens, Harmonizome dataset GAD Gene-Disease Associations

Measure of the maximum amount of air that can be expelled in a given number of seconds during a FORCED VITAL CAPACITY determination . It is usually given as FEV followed by a subscript indicating the number of seconds over which the measurement is made, although it is sometimes given as a percentage of forced vital capacity. (Experimental Factor Ontology, EFO_0004314)

Set type: disease
Association: gene-disease associations curated from genetic association studies
Measurement: genetic association by data aggregation from genome-wide association and other genetic association studies

Genes (57):
AARS2 ADGRB3 BMERB1 C2CD2 CACNA1E CDH13 CNGB1 COBLL1 CYYR1 DGKB DIAPH3 DRC5 EDIL3 FBN3 FKBP14 GABBR2 GNB1 GNB1L GNE GNRHR GPRIN3 HPCAL4 INSC ITGB3 KIAA0825
LPCAT1 LRRTM4 MAML2 MYO5B NPAS3 NRXN3 ODF2L OR4X1 OR52L1 OXR1 PAG1 PARVA PDE10A PLAUR PLEKHA8 PRKN PRRC2C PTPRD RETSAT RHBDD1 RIMS2 RNF220 RPA1 SEPHS1 SFXN4
SNRPN SYT6 TINAG TMEM181 TTC7B UBA6 YPEL2
